Transcription factor: Ctnnb1 (catenin beta 1)
Species: Rattus norvegicus
Database: TransmiR v3, literature

Activated microRNAs (4):
- rno-mir-124-1: PMID 26071557
- rno-mir-124-2: PMID 26071557
- rno-mir-124-3: PMID 26071557
- rno-mir-322: H9c2, ChIP, Luciferase reporter assay; PMID 37566526
